microRNA set: NONHSAG036097
Species: Homo sapiens
Database: miEAA, NPInter mature

microRNAs (15):
- hsa-miR-103a-2-5p
- hsa-miR-106b-3p
- hsa-miR-145-3p
- hsa-miR-15b-5p
- hsa-miR-16-1-3p
- hsa-miR-195-3p
- hsa-miR-217-5p
- hsa-miR-372-3p
- hsa-miR-424-5p
- hsa-miR-497-3p
- hsa-miR-499a-3p
- hsa-miR-503-3p
- hsa-miR-5195-3p
- hsa-miR-9-5p
- hsa-miR-93-3p
